GO term: microtubule cytoskeleton organization
Species: Sus scrofa
Database: Gene Ontology annotations
Description: A process that is carried out at the cellular level which results in the assembly, arrangement of constituent parts, or disassembly of cytoskeletal structures comprising microtubules and their associated proteins.
Identifier: GO:0000226
Synonyms: microtubule cytoskeleton organisation
Parent terms: is a cytoskeleton organization; is a microtubule-based process
Child terms with annotated genes: microtubule bundle formation (97); microtubule nucleation (18); spindle organization (122); modulation of microtubule cytoskeleton involved in cerebral cortex radial glia guided migration (2); establishment or maintenance of microtubule cytoskeleton polarity (2); microtubule organizing center organization (77); microtubule polymerization or depolymerization (39); cytoplasmic microtubule organization (42); microtubule anchoring (16); microtubule severing (9); establishment of spindle localization (36); microtubule cytoskeleton organization involved in establishment of planar polarity (2); microtubule cytoskeleton organization involved in mitosis (96)
Aspect: biological process
Further genes annotated only to more specific terms: 320
Evidence codes: IBA biological aspect of ancestor; IEA electronic annotation; ISS sequence or structural similarity

Genes annotated directly (2):
- TUBA1B (tubulin alpha 1b): involved in, ISS; IBA
- GAPDH (glyceraldehyde-3-phosphate dehydrogenase): involved in, ISS

Genes annotated directly: involved in, IEA (36):
- APC2 (APC regulator of WNT signaling pathway 2)
- AURKA (aurora kinase A)
- BBS4 (Bardet-Biedl syndrome 4)
- BCCIP (BRCA2 and CDKN1A interacting protein)
- CAMSAP2 (calmodulin regulated spectrin associated protein family member 2)
- CDK5RAP2 (CDK5 regulatory subunit associated protein 2)
- CFAP100 (cilia and flagella associated protein 100)
- CSTPP1 (centriolar satellite-associated tubulin polyglutamylase complex regulator 1)
- CUL7 (cullin 7)
- CUL9 (cullin 9)
- DISC1 (DISC1 scaffold protein)
- DST (dystonin)
- FER (FER tyrosine kinase)
- GAS2L3 (growth arrest specific 2 like 3)
- KATNA1 (katanin catalytic subunit A1)
- KATNAL1 (katanin catalytic subunit A1 like 1)
- KNSTRN (kinetochore localized astrin (SPAG5) binding protein)
- MAP10 (microtubule associated protein 10)
- MAP6 (microtubule associated protein 6)
- MAP6D1 (MAP6 domain containing 1)
- NUSAP1 (nucleolar and spindle associated protein 1)
- PHLDB2 (pleckstrin homology like domain family B member 2)
- SSNA1 (SS nuclear autoantigen 1)
- TAOK1 (TAO kinase 1)
- TEDC1 (tubulin epsilon and delta complex 1)
- TEDC2 (tubulin epsilon and delta complex 2)
- TPGS1 (tubulin polyglutamylase complex subunit 1)
- TPGS2 (tubulin polyglutamylase complex subunit 2)
- TTLL1 (TTL family tubulin polyglutamylase complex subunit L1)
- TUBGCP2 (tubulin gamma complex component 2)
- TUBGCP3 (tubulin gamma complex component 3)
- TUBGCP4 (tubulin gamma complex component 4)
- TUBGCP5 (tubulin gamma complex component 5)
- TUBGCP6 (tubulin gamma complex component 6)
- ULK4 (unc-51 like kinase 4)
- ZPR1 (ZPR1 zinc finger)

Genes annotated directly: involved in, IBA (40):
CALML4, CALML5, CDC14B, CETN1, CETN2, CETN4, CGN, DYNC1LI1, DYNC1LI2, EML2, EML3, KIFBP, LOC100127131, LOC100155138, LOC100158003, LOC100510930, MAP4, MARK2, MARK3, P02554, PARD3, PARD3B, PPP2R3C, SPATA7, TBCC,
TBCD, TOGARAM2, TTL, TTLL11, TTLL4, TTLL7, TTLL9, TUBA1A, TUBA4A, TUBA8, TUBAL3, TUBB, TUBB1, TUBB6, TXNDC9

Genes annotated directly: involved in, IBA; IEA (12):
TUBE1 CCDC170 TUBD1 ATAT1 TUBB3 TBCE OBSL1 CCDC8 MARK4 ATXN7 MAP2 EML1

Genes annotated directly: involved in, IEA; IBA (7):
- MAP7D1 (MAP7 domain containing 1)
- MAP7 (microtubule associated protein 7)
- MAP1A (microtubule associated protein 1A)
- PRC1 (protein regulator of cytokinesis 1)
- MAP1B (microtubule associated protein 1B)
- MAP1S (microtubule associated protein 1S)
- MAP7D2 (MAP7 domain containing 2)
